Organism: Homo sapiens
Source: Harmonizome dataset Klijn et al., Nat. Biotechnol., 2015 Cell Line Gene Expression Profiles
Set type: cell line
Association: gene-cell line associations by differential expression of gene across cell lines
Measurement: gene expression by RNA-seq

High expression (1021):
TEKT4P2, PPP2R5E, EIF2S1, NCAPH, ZNF335, VTI1B, MTHFD1, WDR89, DHX37, DUSP12, LOC100506235, ZBTB25, POLR1E, SNRNP200, TAGLN2, THADA, DDX27, PCNX1, FBXO11, MRPS5, SCARNA12, SLC25A51, PPP1R21, WDR77, PIGH,
ZNF2, DENND5B, MED6, TBX10, LRPPRC, NOP2, DDX20, FAM53A, DCLRE1B, MSH6, CHTOP, LOC100506321, ACTR5, CTDP1, HDGFL2, PRPF38B, ATP6V1E2, ERH, EXOSC3, GPATCH4, SMG5, SYNJ2BP, ZSWIM1, LRIG2, PHF20,
ZFP64, NDUFS2, GPHN, CIAO1, POLR2A, WDR3, MSH2, BAZ2A, NAA10, TCOF1, FLJ41757, RNF25, ARHGEF39, SYNJ2BP-COX16, RYR3, MYBBP1A, CCNT1, ERCC6L, SPAG17, KANSL3, USP21, ATXN7L2, TEAD4, MRGBP, KIFC3,
CHAF1A, TOMM5, HROB, GNAT2, TTPAL, PSMA5, UBQLN4, TTI1, GRIN3B, CRTC2, MAX, FTCD, CTNNBL1, CEBPB, ROMO1, MAP3K14-AS1, ZFYVE26, ZGPAT, COX16, CACTIN-AS1, FHL1, KCNC4, PELP1, STRIP1, INTS3,
GON4L, CHURC1, LANCL1, ILF2, MSMP, PIAS4, CACTIN, ATP6V1D, ZBTB1, ALX3, EID3, MAP3K14, BCL6B, PREPL, PLCD4, STK11IP, NIT1, STOML2, KLF16, MRPS30, MYH15, ZNF142, SMARCAL1, PPP1CA, CLTA,
PRPF40B, EMG1, CHURC1-FNTB, TXNL4A, NDUFV1, NUP155, TRIM33, MRPL51, ZNF740, LOC100128653, RSBN1, TPM2, CATIP, DEDD, RGP1, CEP250, FXR2, CCT3, CLUH, VANGL1, DCAF8, YARS2, CRIPT, UBE2C, CSDE1,
MTHFD1L, WDR75, PSRC1, LOC730098, RBL1, GPX4, WDR55, FAM199X, ISG20L2, STK36, CBARP, NFS1, ARMCX5, FAM53C, SLC39A9, RBM19, ZNF384, DNAJB2, TMEM220, DCAF5, WDR70, NAGS, FBXO27, STXBP3, DIS3L2,
POLR2B, CFAP418, TRIP12, UTP15, MTA3, SGPP1, PIGF, LY6G5B, SLC25A44, LAS1L, KDM2A, DKC1, AMIGO1, GATAD2B, UBAP2L, NABP2, GDAP2, CGAS, SOCS5, ZNF514, ATP2B1, NFKB2, PYGO2, C19orf25, BCAS2,
CCDC107, ATF7, TFCP2, ARFGAP1, DCP1B, METTL1, PRCC, TAF4, KHDC4, ZBTB5, PALS1, MLF2, AMPD2, RAD52, DLX2, EML4, SIKE1, DNAH17, SENP1, MTX1, PRIM1, DHX35, COX7A2, PRPF6, TIGAR,
NAB2, FOXJ2, CDC34, MUM1, SF3B4, ENTREP3, RPL41, IL18BP, NCOA5, PPP6R3, THOP1, AIP, DZIP3, TGIF1, DCUN1D4, LATS1, ST7L, WRAP53, DCAF10, ETV3, MSTO1, MAFK, PPIL4, AAMP, SIRT6,
LOC100506314, HIPK1, LAGE3, CCDC9, DPP9-AS1, ARHGEF11, YBX3, ESPL1, LOC100652999, ADAMTSL5, GSS, ITGA2B, DHX29, DFFA, FZR1, TRIM46, EXD2, SMPD5, FANCG, PFDN2, FAM86C2P, SENP3, VCP, DAPK3, MTRF1L,
SNAPIN, FLAD1, AKAP12, TIMELESS, NCAPD2, ATG101, NCOA6, LOC100287049, LOC100506257, KANSL2, SMAD2, KAT2A, PLTP, UTP20, DPP9, DOHH, NUCLEOLIN, MRPL24, SLC26A10P, RBM22, RAD51B, ARF3, OGFR, CWC22, GRAMD1B,
KMT2D, MSTO2P, UHRF1, KPTN, ZBTB35, DLGAP1-AS2, USP37, DAP3, PHF12, SLC35H1, IRF2BPL, COXFA4L3, SRP72, HASPIN, NR4A1, ARG2, EMD, MAP2K2, RNASEH1, NUP88, NAXE, SLC12A5, SPOCK2, ZYX, CUL3,
AURKA, METTL21A, CELF5, MTG2, EP400, TULP3, ANO7, LOC646778, YJU2, POLRMT, DLG4, TPM3, CSTF1, RPIA, MAMSTR, MELK, RECQL, AGFG1, MAP3K12, BRD8, UBXN6, CPNE1, HELB, HAT1, KIF4A,
GRHPR, RBM28, BCL3, ZNF236, CYP27B1, WBP11, COQ10A, MAP2K3, NHP2, ZNF281, NUDT13, CAD, NRAS, GTF3C2-AS1, TARBP2, CC2D2A, TANC2, AURKB, SFSWAP, DDX46, IGHMBP2, CEP135, FOXN2, RTBDN, DNAAF5,
WARS2, RTTN, AP4B1, UBLCP1, REXO1, DIDO1, ERC1, PIGO, ILKAP, AAR2, USP36, PER1, ZNF407, CACHD1, LAMTOR2, THOC1, MECP2, TOP1MT, SNX21, BANP, ATP5F1B, COX5B, RAD9A, NSRP1, ITGAM,
B4GALNT1, DUBR, WDCP, TRMT10B, SNHG17, PMS2, SPAG4, RPAP3, TIGD6, ADAR, DHX34, MEIOC, L3MBTL1, MAP1S, ATP5PB, DNAJC14, DLGAP1-AS1, AP5B1, IL6ST, ZBTB7A, SOCS6, SUPT6H, NEURL4, SEMA4C, ATF6,
ALOX12B, RUVBL1, NIPBL, FAM50A, TJAP1, FNTB, GABARAPL1, POLD3, FITM2, GNAI3, TOP3A, GPS2, FEM1A, RYR1, FNDC8, UBE2Q1, RBFA, SNHG11, SCAMP3, DLK2, NDUFS8, DSN1, UBE2S, AP4B1-AS1, PEX19,
ATP11A, YBX2, NCBP3, SIPA1L1, PLEKHA8P1, SIX5, SMYD4, SBNO1, LOC100289511, NOA1, LIAT1, TSFM, TICAM1, SPATA32, NCLN, CBL, CTTNBP2NL, TSR1, PRELID1, DDX23, MON2, RRS1, ATXN2, EPN2, ZNF696,
LARP4, TFAP2C, SENP6, REV1, IER2, PA2G4, ANKRD13D, PWP2, CCNB1, ASXL2, ASH1L-AS1, MRM3, MRPL21, PUS1, APBA3, TROAP, MEF2D, PMF1-BGLAP, SART3, MALSU1, GINS4, C11orf24, GMEB2, KMT5B, GTF3C2,
ASH1L, GNAL, SLC39A1, BOP1, CNOT4, BTBD2, FIP1L1, GRIP1, KIAA0753, ANGPTL4, MAP7D3, CIP2A, ZNF594, PABPC1L, ZCRB1, FAM86C1P, NAT9, RHOV, LMNB2, ACTN1, TWF1, CTC1, ORC2, BBS2, GPANK1,
SLC16A1-AS1, LRRC23, MYBL1, CSNK2B, TNFRSF10D, CCDC150, H2BC4, ZC3H3, SNAPC2, PHF23, NR4A3, CAPZA1, PEDS1-UBE2V1, CPS1, BCORL1, NCOR1, G6PC3, NUDT8, TMEM79, AOC2, COIL, ODAD3, ZNF473, ANKRD39, TRIM45,
DCST1, PFDN4, GAPDH, ZFP41, CRK, H2BC12, EPOP, PMF1, EHMT2, FBF1, ZNF276, SACK1D, DDX47, GIGYF2, FBXO5, PWP1, ADRM1, HAP1, DLX1, FTSJ3, RFX1, YY1AP1, LAMTOR5, RGS19, COX7A2L,
NR4A2, EIF6, FKBP4, PLCH1, UBE2V1, KATNA1, NRAV, BRIX1, STK4, CREB3, POLE, IFT54, LINC02693, TIPE1, ISYNA1, CTDNEP1, SLC3A1, IGF1R, PIAS3, NUDT1, FAM168A, SRSF5, GEMIN4, SGO2, TLN1,
PRR13, AMOTL2, RNF169, SNORA71C, ATP2B1-AS1, SPATA2L, NOTCH2, CASC3, CIAO2B, RHOBTB2, SMCR8, CSRNP2, LOC284023, ZCCHC7, PFN1, UTP14A, ARID2, UBTF, SLC2A3, METTL8, STRAP, RUSC2, KRI1, IFT52, XRCC2,
BRAP, PRX, EGR1, IKZF4, GRHL3, PXN-AS1, ZDBF2, HAUS7, TRAPPC1, DUSP2, OPLAH, SMCHD1, TUBG1, SMAD3, NLE1, RTEL1, ZCCHC2, EXOC1, ZC3HC1, PTMS, SDHC, MYL12B, NUAK2, KCTD11, RPS21,
RPS6KB2, SKIC2, NUP43, HAX1, PVT1, TYMSOS, SLF1, HCN3, ZNF593, ADIPOR2, SCO1, RDH11, SLC23A3, GPATCH8, INO80D, TMEM127, FAM174C, MIR1915HG, PAICS, MCM7, STARD7, CNTROB, DHX16, WDR47, ABCA7,
ERGIC3, C12orf43, MCM10, HCFC1, ABHD16B, RIPK1, NHEJ1, MAGOHB, SLC25A3, RFWD3, PGAM5, ARNT, MATK, CKMT2-AS1, CFD, TPCN2, METTL16, LATS2, CDK12, CKS1B, CEP83, ATP1B3, ZBTB10, RBM15, MIDN,
SEMA3C, COPA, SLX4, TIMM21, SF3B6, BATF3, TLK1, KIF5A, TTC27, P2RX5, HEXIM1, POLG2, RASSF8, NCSTN, SSH2, RHEBL1, HSPA1L, MRTFB, PRH1-PRR4, THBS3, ERF, TTLL4, B4GALT3, PMEPA1, PPIG,
MAN1A2, RSF1, CCR10, PIK3R4, FBXL14, WHRN, STAU1, TAF13, SNORD84, RNU7-1, ACP7, RASD2, ADAT3, HNRNPAB, PPP4R1L, ZC3HAV1L, MDH1B, TEX14, PROB1, PPP1R9B, DHX33, EPOR, BCL9, ZCCHC9, SETD6,
CTDSP1, ALOXE3, SYNE2, RAD50, FAM217B, NUP35, USF1, CLCC1, IER3, RAE1, GP1BA, DAZAP2, HSD17B1, VWA5A, PYROXD1, LSM7, TRMT61B, RPL13P5, IPO4, COL11A2, PITPNM1, DNAJC5, LRWD1, TBC1D8, SNORA71A,
BCL9L, LEMD3, KIF3A, PXN, EFNA1, RRP9, ING5, NEU3, CHRNB1, H1-2, NELFE, GPN3, RPL37, ZNF783, C22orf46P, FAHD2A, C1QL4, RELB, TAF1B, PSMA7, PLEKHG3, BTNL9, PTGER4, DND1, ATIC,
PLPPR3, CSTF2, LOC100130027, NDUFA9, SMARCC2, NDRG3, MED1, TLCD1, NELFCD, TBKBP1, DHX57, CATSPERZ, PPFIA1, SENP3-EIF4A1, SNHG28, PPHLN1, SLC10A3, HMBS, GBA2, RPL10, DBF4B, REL, CFL1P1, ADA, PRPF8,
DLX4, EEF1D, LOC642846, NEURL2, CCNQ, TNNT1, ZNF7, ZNF865, NOL11, HSF1, PRR7, B4GALT6, SIK1, PPRC1, PIP5K1A, RNF121, MROH8, CD58, CNN2, WDHD1, R3HDM4, SRBD1, LOC100130950, SPAG5, BOK,
EMSY, GEMIN5, PIGM, RBM39, POLR2E, NOL10, LOC90784, GPR162, CAPN10, DDX51, WDR35, KASH5, ANKRD24, MYG1, SOCS2, FOXO3B, CENPO, CACNA1A, JMJD6, PTPN12, MAP3K9, H1-10, RAPGEF6, TCFL5, RANBP10,
SRR, SLC46A1, CCDC102A, MCL1, CDK2, H2BC21, MCRS1, PMS2P1, DSTNP2, FADD, TADA3, PSMD4, ZNF205, CYB5D1, AAAS, PAM16, LOC100505666, BICD1, DELE1, MYO19, IGF2BP1, TAF6, DDX52, CWC27, HYAL3,
LCAT, MIR23AHG, LOC100506286, MED12, RALGAPB, CARNS1, KIAA1328, TRMT61A, PTPN2, CHRAC1, EFTUD2, PLEKHA3, C1QBP, ULBP1, SOCS7, TRIM23, ZSCAN32, ERICH6, UCKL1, SPSB2, TOMM40L, SBNO2, TXNDC17, EIF4A1, WDR4,
KRTCAP2, CCT2, ZBTB14, SRCIN1, OLFM2, FGF11, KLHL35, ATG16L1, UNC50, MITD1, ATP8B3, FOXC1, F2RL1, MXD3, PFAS, AP3B1, RIOK2, MGC27345, CYB561D1, PRRT1, SEH1L, CFAP73, SMUG1, ACACB, RSPO1,
COPS9, C18ORF21, UQCC1, SYNM, ARRB2, LTO1, PRPF3, C3orf18, NDUFAF7, SRA1, ADM, USP46, ZNF77, NOP58, RPN2, ZNF641, TTN-AS1, C2CD3, RICTOR, TUBG2, CFAP126, PLD2, KCNAB3, PIGL, RPS27,
DNAJC21, POP5, COX6A1, ACOT8, LINC00630, E2F6, WDR12, ZNF268, ATP23, SRGAP1, C1RL-AS1, ZNF768, F8, CDC14A, SHPK, NF1, CLPB, SPIRE1, LOC646719, ANKRD52, NIF3L1, ZDHHC1, LIME1, TAF9, HARS1,
ZNF354A, DNPEP, SMARCD1, TYMS, TOB2, TRAPPC8, SLC17A7, CENPI, IGSF9, SGTA, NUFIP2, RNF126, PPAT, SH3GL1, CSGALNACT1, NRF1, MCM5, BLTP2, ATF1, KLF10, EEIG2

Low expression (570):
ZNF35, FBXL4, AP2M1, SOD1, ASF1A, UFL1, SCOC, MYNN, SEC62, SDCCAG8, SHOC2, C1orf198, PPP1R2B, LOC285819, SENP8, NNT-AS1, DCUN1D1, PRPS1, FHIP2A, PYROXD2, MTRES1, MEGF9, MIR4680, XPNPEP1, ZSCAN16,
DENND10P1, SLC22A1, MCCC1, TRUB1, PDCD10, HERC3, DCBLD1, AK9, RPS15AP10, DOP1A, NNT, TAPT1, HEXA-AS1, ATP11B, ATP6V1E1, TFB1M, IKZF5, SCOC-AS1, EIF4A2, ABCF3, PPP2R2D, ZNG1F, SENP2, ZDHHC6, TMEM41A,
TSPYL1, LOC100507557, TULP4, SMNDC1, CCDC127, FAM204A, DYDC2, NIPSNAP3A, CATSPERE, BID, DNAJB11, RP2, TOR3A, SPCS3, ZRANB1, CD164, DVL3, TRAF3IP2-AS1, UBE2J1, KIRREL3, MCM9, MIR3620, NSMCE4A, MPC1, ERMARD,
DENND10, TMEM59, GCOM1, FOXO3, MAP2K1, USO1, PGAP6, CDKN2D, BPNT1, SNORA20, TXNDC16, MIR564, SLC2A12, TMEM62, SLC35A1, TMEM141, TMEM232, MXD1, ACMSD, PTPN4, PGD, SLC18A2, FAM53B, ALG1L2, C4orf33,
TZMP1, HEXA, SDCBP2, ZNF561-AS1, ADO, ZNF197, KLHL24, PDCD6, PPP3CA-DT, TIAL1, MACO1, MYH16, FANCF, TMEM242, SNORA63, FBXL5, SLC25A18, NRBF2, LDLRAD1, HECA, ZNF595, PLEKHA2, CDC37L1, TOPORS, PSTPIP1,
SHLD1, STX7, SERAC1, HEBP2, TIAM2, C3orf49, FAM234A, YEATS2, NDUFB6, LOC653739, SERINC1, EPM2A, IBTK, TJP2, CDCP2, CACUL1, CCDC28A, MIR1248, EXOC3, WTAP, PDCD4, AK3, ABRAXAS2, GPX1, SOS1-IT1,
GOPC, ENTPD3-AS1, PLAAT4, PHC3, PGM3, YPEL3, OSBPL7, MAN2B1, PCYT2, BUB3, UROS, ATE1, GSKIP, PRDX3, PSMB1, USP45, CFAP70, CLPTM1L, LOC728730, ARL6IP5, CCNC, POLR2M, LOC81691, AHRR, SLC9A3-OT1,
DAP, ABRACL, MIR4639, PARL, CLTRN, LOC100289495, SNORA81, SCART1, GLMP, CXorf38, MIR2110, ACO1, PSIP1, ATG5, EEA1, NME7, PDCD2, SP100, MRPL36, FAM120B, CIMAP2, CASP7, DNAJC3, RPEL1, ADAM10,
GUCD1, LYRM2, RNF5P1, PSTK, RPS6KL1, STOML1, LARGE1, XKR9, RNF146, SPATA9, ATPSCKMT, LPCAT1, BEST1, LOC283038, NMRK1, INSIG1, TBCCD1, ABHD12, HDIP1, EIF2B5, PEX7, REV3L, ACAT2, NIPAL3, ZSCAN31,
CAAP1, ZFYVE21, RANBP6, STX17-AS1, LETM2, LOC286190, ARF1, ZMIZ1, SEC63, SDHA, INSIG2, CDK19, UBR1, AFG1L, METTL18, FUCA2, PDZD8, LOC642236, BOLA2B, LOC283788, NAT1, SEPSECS-DT, TBPL1, FLJ37035, TRAM1,
STK17B, KDM4C, MANEA, CCNP, VPS13C, PPP1R2, ASCC3, ARHGAP18, WDR11, TMED10, JMJD1C-AS1, SHPRH, METTL15, SNORA23, DENND4C, NOMO3, SP140L, TMEM192, LGALS9, BRD10, ZHX1, SAMD9, TMEM181, PRICKLE2, EPS8L1,
PLEKHF2, SNORA59A, TRAF3IP2, LSS, AKR1C3, RHBDL2, RHCE, HDDC3, BCL2L13, CDC40, GLUD2, ECPAS, NHLRC2, RNASET2, TMEM42, NPRL3, FAT2, VPS8, HDAC2, VTI1A, ZNF273, FBXO30, NPIPA3, SOD2, ATE1OSP,
MARCHF9, LBR, SNX3, TRAK1, DFFB, SNX30, HSF2, PHKB, SCP2, WDSUB1, SLC25A34, C9orf85, DYNLT1, TSTD3P, EDEM3, C1orf50, ZNF638-IT1, SLC2A5, SLC12A8, TPK1, BBIP1, GBP1, RNF208, USP3-AS1, REEP3,
TPP2, DCAF4, FBXO32, EIF3A, SYTL3, DDR2, GTF2H5, LOC100134368, ZNG1B, LOC100506476, LOC100129518, SNORA4, SCYL3, AGPAT3, LOC729603, COP1, TRIM38, RWDD1, EHHADH-AS1, CLDN20, LACTB2, SNORD2, H3P6, TBX19, RIGI,
NUS1, INAFM2, SNX16, MIR4709, HSDL2, TMT1A, NHLRC3, FAM219A, MT-TS1, CRSP8P, ERLEC1, SPA17, PRADC1, SAMD9L, CTPS2, BTBD18, DLG1, NPR2, IGF2R, COQ7, SLC10A7, RNF144B, THBS2, APOL3, TREX1,
ADSS2, OAS1, MSMO1, GGPS1, ACSM3, USP3, MIR3682, SANBR, DBI, GCSHP3, GSEC, PDXK, LOC100507564, SNORD6, ADIPOR1, AKAP3, RAB14, PIGU, UBXN4, SLC33A2, HERC1, TNFSF10, ERP44, MIR186, ERMP1,
MIR4315-2, PPP4R2, JDP2, CYB5R1, PELI1, NHSL1-AS1, MAP3K13, FBXW4, SLC60A1, PRDX2, STT3B, GDE1, ALDH9A1, LRRC8D, LOC100506746, PP2D1, NCOA4, PTGS1, PHF2, HACE1, LOC730081, RALA, NPIPA5, EXOC3-AS1, SH3PXD2A,
MIR630, PIK3CA, EZR, TMEM86A, KCNQ1OT1, PRKCI, LOC100507033, TSPAN14, GFOD1, SLC2A1-DT, PKN1, PSME1, SMARCA4, NDUFB5, CAT, IRS2, DENND1B, DHCR24, DPY19L1P1, ZNF844, ABCD4, FNIP2, SNORD100, SF3B5, ACADSB,
OSTF1, APIP, SHC4, COG6, DCAF11, GRK5, CSTB, SEC23IP, CLVS1, SNORD18C, DLG1-AS1, ZNF619, DECR1, DKFZP586I1420, BCKDHB, BLOC1S3, RASGRF1, TCP1, TAF1A-AS1, RAB27A, REPS1, LOC441242, OSBPL3, FAM20A, MEIG1,
SKOR1, TXNIP, TLCD4-RWDD3, RABL3, CELF6, POU5F1, CILK1, BAG1, ALDH6A1, FURIN, BRD9, LRRC27, MCTS2, JMJD1C, ACYP2, SNORA33, SPTSSA, FAM13A-AS1, LOC100129924, HSD17B12, PRO0611, RBM26-AS1, CCDC162P, SMPDL3A, CELA2B,
SEC24B-AS1, OIP5-AS1, SNX19, RRAGC, XBP1, TVP23A, CPNE3, TRPV4, CCDC50, PLPP6, ECT2L, BTBD8, ZNF710, BIVM-ERCC5, RTN4IP1, MPC2, TALDO1, LPXN, ZNF92, HMGCL, PIWIL4, MED23, SH3TC1, SNN, KMT5A,
EPS15, TACR2, NPIPA1, C6orf120, RWDD2A, ECHDC1, CDR2, CDNF, SMARCA2, FIG4, NRL, IDNK, NPC2, AXDND1, SMG7-AS1, TRA2B, CD99P1, SFT2D2, PDIK1L, LINC01003, LOC100287497, SPON1, SIRT2, LOC100507395, JAK2,
ITFG1, ACSBG2, METTL9, MYO18A, MLANA, UGP2, TSPYL4, LRP8, MIR570HG, TTC39B, BROX, PCGF5, PKIB, EML5, ZC3HAV1, TXNDC11, CASP9, ACSL5, MIR4800, SLC31A1

Set: HCC60
cell line derived from ovary (Klijn et al., Nat. Biotechnol., 2015)
